GO term: actomyosin contractile ring
Species: Sus scrofa
Database: Gene Ontology annotations
Description: A cytoskeletal structure composed of actin filaments and myosin that forms beneath the plasma membrane of many cells, including animal cells and yeast cells, in a plane perpendicular to the axis of the spindle, i.e. the cell division plane. In animal cells, the contractile ring is located at the cleavage furrow. In budding fungal cells, e.g. mitotic S. cerevisiae cells, the contractile ring forms at the mother-bud neck before mitosis.
Identifier: GO:0005826
Synonyms: CAR; contractile actomyosin ring
Parent terms: is a contractile ring; part of cortical actin cytoskeleton; part of cell division site
Aspect: cellular component
Evidence codes: IBA biological aspect of ancestor; IEA electronic annotation

Genes annotated directly (3):
- MYH2 (myosin, heavy chain 2, skeletal muscle, adult): located in, IEA
- MYH9 (myosin heavy chain 9): located in, IEA
- RTKN (rhotekin): is active in, IBA
